Ureterocele
Homo sapiens, DisGeNET, all sources

UMLS: C0041960
Class: Acquired Abnormality

Score 0.1 to 0.3 (22):
- GNAO1 (G protein subunit alpha o1)
- ITGA6 (integrin subunit alpha 6)
- ITGB4 (integrin subunit beta 4)
- KCNA1 (potassium voltage-gated channel subfamily A member 1)
- LHX1 (LIM homeobox 1)
- NEUROD2 (neuronal differentiation 2)
- PEX6 (peroxisomal biogenesis factor 6)
- PLEC (plectin)
- SCN2A (sodium voltage-gated channel alpha subunit 2)
- CDKL5 (cyclin dependent kinase like 5)
- STXBP1 (syntaxin binding protein 1)
- HNF1B (HNF1 homeobox B)
- CASK (calcium/calmodulin dependent serine protein kinase)
- TP63 (tumor protein p63)
- PIGQ (phosphatidylinositol glycan anchor biosynthesis class Q)
- PNKP (polynucleotide kinase 3'-phosphatase)
- PIGP (phosphatidylinositol glycan anchor biosynthesis class P)
- PHIP (PHIP subunit of CUL4-Ring ligase complex)
- SLC25A22 (solute carrier family 25 member 22)
- TRIM8 (tripartite motif containing 8)
- SIK1 (salt inducible kinase 1)
- ARX (aristaless related homeobox)

Score below 0.1, mostly text-mined (4):
- AMBP (alpha-1-microglobulin/bikunin precursor)
- EPHA4 (EPH receptor A4)
- EPHA7 (EPH receptor A7)
- VUR (Vesicoureteral reflux)
